Gene set: Carotid Artery Diseases
Species: Homo sapiens
Database: Enrichr library PhenGenI Association 2021
Set type: genes mapped to variants associated with a trait
Resource: https://www.ncbi.nlm.nih.gov/gap/phegeni

Genes (92):
ABI2, ACP6, ADCYAP1, ADGRV1, ANO6, ANXA2, AP3B1, ATF1P1, BFSP1, BRINP3, C6orf118, C8orf48, CAAP1, CACNA2D3, CCDC171, CCL1, CICP18, CLDN23, CNTNAP2, CYCSP43, DAOA, DCAF12L2, DCBLD1, DNAH9, DUSP22,
EFNA5, EPHA4, FAM47A, FBXO15, FBXO33, FMN1, GABRG1, GARIN3P1, GPD2, HDGFL1, HNRNPA1L3, KCNH5, KRTAP11-1, KRTAP19-8, LIG4, LINC00269, LINC00343, LINC00424, LINC00939, LINC00992, LOC101928236, LRFN5, LRGUK, MCPH1, MED6,
MESTP2, MIR4268, MIR548AV, NACAP2, NME1P1, OPN3, PAQR5, PARP1P2, PCDH9, PCSK2, PDE4B, PIGUP1, PLXNA4, PRAG1, QKI, RNA5SP73, ROBO2, RP1, RPL21P16, RPL35AP21, RPL35AP22, RPL5P19, RPL6P18, RPS26P57, SEC11B,
SEMA5A, SGCZ, SGIP1, SHLD1, SLC25A3P3, ST3GAL1, TBCAP1, THAP12P9, TLR4, TMEM132B, TMEM132E-DT, TRPM1, UNGP1, USO1, VEPH1, VPS41, ZBTB20
